Organism: Homo sapiens
Source: Rat Genome Database disease ontology annotations
Evidence codes: EXP inferred from experiment; IAGP association of genotype and phenotype; IEP expression pattern

Genes annotated directly (8):
- BIRC5 (baculoviral IAP repeat containing 5): IEP PMID:18426652
- DDX41 (DEAD-box helicase 41): IAGP from ClinVar PMID:25741868
- FLT3LG (fms related receptor tyrosine kinase 3 ligand): IEP PMID:10214861
- HFE (homeostatic iron regulator): IAGP PMID:17654685
- TCN2 (transcobalamin 2): IEP PMID:1059479
- TERT (telomerase reverse transcriptase): IEP PMID:18426652
- TNF (tumor necrosis factor): EXP from CTD PMID:10870480
- YBX1 (Y-box binding protein 1): IEP PMID:14604279

Shown not to apply (1):
- HFE : no association, IAGP PMID:17654685

Further genes annotated to more specific terms (24):
ABCB7, ALAD, ALAS2, ARSA, C3, CALR, CFB, GDF15, GLRX5, HSCB, HSPA9, LARS2, MT-ATP6, MT-CO1, PUS1, SLC11A2, SLC19A2, SLC25A38, SOD2, TBXAS1, TET2, TFRC, TRNT1, YARS2

Disease: Refractory Anemia
A severe sometimes chronic anemia, usually macrocytic in type, that does not respond to ordinary antianemic therapy.
Identifier: DOID:9000300
Synonyms: Refractory Anemias
Parent terms: is a myelodysplastic syndrome; is a anemia
Child terms with annotated genes: Ghosal hematodiaphyseal syndrome (1); sideroblastic anemia (20); Refractory Anemia with Excess of Blasts (5)
